Organism: Rattus norvegicus
Source: Gene Ontology annotations
Aspect: molecular function
Evidence codes: IDA direct assay; IEA electronic annotation; ISO sequence orthology

Genes annotated directly (5):
- Cpa1 (carboxypeptidase A1): enables, IDA PMID:15865404
- Rce1 (Ras converting CAAX endopeptidase 1): enables, ISO
- Mme (membrane metallo-endopeptidase): enables, IEA; ISO
- Dpep2 (dipeptidase 2): enables, IEA; ISO
- Ace (angiotensin I converting enzyme): enables, ISO

Further genes annotated to more specific terms (92):
- Actmap (actin maturation protease)
- Cpa4 (carboxypeptidase A4)
- Tpp1 (tripeptidyl peptidase 1)
- Metap2 (methionyl aminopeptidase 2)
- Cndp1 (carnosine dipeptidase 1)
- Dpp8 (dipeptidylpeptidase 8)
- Ctsz (cathepsin Z)
- Adam17 (ADAM metallopeptidase domain 17)
- Dpp3 (dipeptidylpeptidase 3)
- Cpa5 (carboxypeptidase A5)
- Enpep (glutamyl aminopeptidase)
- Lap3 (leucine aminopeptidase 3)
- Mep1a (meprin A subunit alpha)
- Scpep1 (serine carboxypeptidase 1)
- Pepd (peptidase D)
- Cpd (carboxypeptidase D)
- Jmjd7 (jumonji domain containing 7)
- Naalad2 (N-acetylated alpha-linked acidic dipeptidase 2)
- Dpep3 (dipeptidase 3)
- Metap1d (methionyl aminopeptidase type 1D (mitochondrial))
- Xpnpep3 (X-prolyl aminopeptidase 3)
- Ermp1 (endoplasmic reticulum metallopeptidase 1)
- Xpnpep2 (X-prolyl aminopeptidase 2)
- Cpq (carboxypeptidase Q)
- Adam10 (ADAM metallopeptidase domain 10)
- Rnpepl1 (arginyl aminopeptidase like 1)
- Atg4d (autophagy related 4D, cysteine peptidase)
- Ace3 (angiotensin I converting enzyme (peptidyl-dipeptidase A) 3)
- Agbl1 (AGBL carboxypeptidase 1)
- F11 (coagulation factor XI)
- Lta4h (leukotriene A4 hydrolase)
- Tpp2 (tripeptidyl peptidase 2)
- Dnpep (aspartyl aminopeptidase)
- Aebp1 (AE binding protein 1)
- Vash2 (vasohibin 2)
- Nudt16 (nudix hydrolase 16)
- Agtpbp1 (ATP/GTP binding carboxypeptidase 1)
- Ctsc (cathepsin C)
- Prss16 (serine protease 16)
- Scrn2 (secernin 2)
- Erap1 (endoplasmic reticulum aminopeptidase 1)
- Prcp (prolylcarboxypeptidase)
- Cpe (carboxypeptidase E)
- Dpp7 (dipeptidylpeptidase 7)
- Naaladl1 (N-acetylated alpha-linked acidic dipeptidase-like 1)
- Mmp16 (matrix metallopeptidase 16)
- Prep (prolyl endopeptidase)
- Dpp3l1 (dipeptidylpeptidase 3 like 1)
- Mmp14 (matrix metallopeptidase 14)
- Pm20d2 (peptidase M20 domain containing 2)
- Trhde (thyrotropin-releasing hormone degrading enzyme)
- Folh1 (folate hydrolase 1)
- Dpep1 (dipeptidase 1)
- Ctsh (cathepsin H)
- Blmh (bleomycin hydrolase)
- Kdm8 (lysine demethylase 8)
- Aopep (aminopeptidase O)
- Cpa3 (carboxypeptidase A3)
- Cpa2 (carboxypeptidase A2)
- Metap1 (methionyl aminopeptidase 1)
- Anpep (alanyl aminopeptidase, membrane)
- Cpb1 (carboxypeptidase B1)
- Cpm (carboxypeptidase M)
- Matcap1 (microtubule associated tyrosine carboxypeptidase 1)
- Mindy1 (MINDY lysine 48 deubiquitinase 1)
- Lnpep (leucyl and cystinyl aminopeptidase)
- Cpb2 (carboxypeptidase B2)
- Cpa6 (carboxypeptidase A6)
- Agbl2 (AGBL carboxypeptidase 2)
- Dpp9 (dipeptidyl peptidase 9)
- Agbl4 (AGBL carboxypeptidase 4)
- Cpvl (carboxypeptidase, vitellogenic-like)
- Ace2 (angiotensin converting enzyme 2)
- Cndp2 (carnosine dipeptidase 2)
- Cpz (carboxypeptidase Z)
- Vash1 (vasohibin 1)
- Mindy2 (MINDY lysine 48 deubiquitinase 2)
- Ctsa (cathepsin A)
- Scrn1 (secernin 1)
- Ctsl (cathepsin L)
- Fap (fibroblast activation protein, alpha)
- Npepps (aminopeptidase puromycin sensitive)
- Rnpep (arginyl aminopeptidase)
- Dpp4 (dipeptidylpeptidase 4)
- Cpn1 (carboxypeptidase N subunit 1)
- Plbd1 (phospholipase B domain containing 1)
- AABR07002969.1
- Xpnpep1 (X-prolyl aminopeptidase 1)
- Scrn3 (secernin 3)
- Agbl5 (AGBL carboxypeptidase 5)
- Agbl3 (AGBL carboxypeptidase 3)
- Hpn (hepsin)

GO term: exopeptidase activity
Catalysis of the hydrolysis of a peptide bond not more than three residues from the N- or C-terminus of a polypeptide chain, in a reaction that requires a free N-terminal amino group, C-terminal carboxyl group or both.
Identifier: GO:0008238
Parent terms: is a peptidase activity
Child terms with annotated genes: aminopeptidase activity (32); carboxypeptidase activity (40); metalloexopeptidase activity (63); dipeptidyl-peptidase activity (8); peptidyl-dipeptidase activity (3); dipeptidase activity (17); tripeptidase activity (1); cysteine-type exopeptidase activity (10); serine-type exopeptidase activity (12)
